# Bone marrow_CT2_mid erythroid

Organism: Homo sapiens
Source: Harmonizome dataset HuBMAP ASCT+B Augmented with RNA-seq Coexpression
Set type: cell type
Association: gene-cell type associations from curated genetic association studies
Measurement: association by various assays and literature curation

Genes (10):
- TSPO2 (translocator protein 2)
- CD36 (CD36 molecule (CD36 blood group))
- TFRC (transferrin receptor)
- KLF1 (KLF transcription factor 1)
- RHAG (Rh associated glycoprotein)
- RHCE (Rh blood group CcEe antigens)
- SPTA1 (spectrin alpha, erythrocytic 1)
- GYPA (glycophorin A (MNS blood group))
- KIT (KIT proto-oncogene, receptor tyrosine kinase)
- PTPRC (protein tyrosine phosphatase receptor type C)
